Transcription factor: IRF9 (interferon regulatory factor 9)
Species: Homo sapiens
Database: ChEA3 tissue library, circulatory
Content: genes co-expressed with the factor in samples of this tissue

Co-expressed genes (300):
IFI27, DHX58, UBE2L6, IFI35, PARP10, SHFL, OAS1, IFI44, IRF7, IFITM1, PARP9, ZNFX1, ISG15, CTD-2521M24.13, IFI6, RTP4, RNF213, OAS2, EPSTI1, DTX3L, DDX60, IFIT2, HELZ2, SAMD9, ZNF425,
OAS3, BCAN, SLC15A3, IFIH1, ANO7L1, TRIM14, UNC93B1, ANKRD24, IFIT3, SAMD9L, IFIT5, IFIT1, TRIM21, PML, CACNA2D4, TAP1, HERC6, PLSCR1, MX1, PYY2, DDX60L, ETV7, SP110, AC005077.14, RP4-641G12.3,
PPAN-P2RY11, RIGI, IL4I1, IFI44L, STX1A, N4BP1, NLRC5, NLGN3, PARP14, SLC25A28, MX2, USP18, HPX, HLA-C, LY6E, ISG20, OASL, YAE1, TRAF1, HERC5, HGFAC, KRTAP5-2, SHISA5, GAPDHP45, TECTA,
AOC2, RSAD2, ZNF385A, ERN1, PLCH2, DRICH1, EIF2AK2, TRIM22, CMPK2, PPP1R15A, CMTR1, QRICH2, STAT1, FLT3LG, IL15RA, TRIM69, C17orf100, IFITM3, ELL, CYP21A1P, DCLRE1CP1, SMTNL1, MATN1, LTA, IFNB1,
BATF2, CYP1A1, TAPBPL, RP1-102E24.6, TLR3, RBCK1, USP36, AKAP17A, CCNP, SLC8A2, NHLH1, REM2, SQSTM1, TDRD7, GDF15, ANKFY1, TICAM1, EVC2, TRANK1, CSF1, UNC5CL, LRRC71, CHIC2, OLFM5P, RP11-793I11.1,
RP11-45M22.4, BST2, GAK, C11orf91, PLEKHO2, RP11-330H6.5, TAP2, PSMB9, SRMS, STOML1, TTLL6, THEMIS2, VWA3A, KIFC3, WDR25, NCOR2, CCDC154, SNAPC1, OR7E115P, STAT2, FAM194C, SCNN1D, ZDHHC11, ACR, ADAMTS13,
GOLGA8K, MC5R, FUT7, GOLGA8H, ACHE, GARIN1A, AP5Z1, FBXO6, PRSS51, IRAK2, TMEM217, IFI16, PLEKHF1, TRIM26, NEURL3, SLC5A11, HPS1, TEKT1, CTRB2, TBC1D3P5, OGFR, PPP1R18, MIA-RAB4B, TIGD4, PSMB8,
FBXW4, ATP2B3, PALM2AKAP2, SAMHD1, CSRNP1, PNPT1, PRKXP1, PPP1R3F, AMIGO3, ZNF438, MLKL, LRSAM1, FCHO1, MIER2, SPATS2L, HSD17B3, FAM238B, MAJIN, TEKT5, GNAT1, FRS3, PARP12, TRAFD1, RHBDD3, ZNF316,
CTRB1, ADAR, KB-1572G7.5, HSD3B2, RP11-287D1.3, WDR81, UBQLNL, FAM86MP, CARD9, RNF114, KIF28P, ZNF783, TSSK5P, CD207, EPHA8, FBRS, FBXO39, POU4F3, NR1D1, ARL14, KCTD13, ZNF319, TMEM140, SMIM23, CLEC4F,
SP140L, CACTIN, INO80, NPBWR1, CDRT4, SUPT5H, LMTK1, CEACAM20, JUN, RP4-740C4.5, SLC23A3, RP5-878I13.2, PHF11, AC068134.10, RNF31, DMPK, AC009950.1, ERICH6B, RP11-113K21.3, TADA2B, MCRIP2P1, SLC9A8, HGS, NLRP9, TG,
XAF1, EMC6, OR2K2, LRRC3C, BNIP5, RP11-434D2.10, PKD1P6, TMEM80, RP11-632K20.6, TRIM25, TPPP3, RP11-694I15.7, CEL, NFKBIE, JADE2, ZFP41, KATNIP, NAPA, PLK3, STX16-NPEPL1, HEXIM2, CHRNA10, RP11-126O22.10, MARCHF9, LBX2,
DASS-161H22.6, GRIK4, MED26, TRIM35, OSGIN1, IMPDH1P10, SMG6, CLASRP, ZFP92, RHBDF1, SP6, RP11-476C8.2, C16orf96, ZNF697, FAM90A1, RP11-33O4.2, TTLL11, ASMTL, PYY, GOLGA6A, PRDM10, RP11-6L6.2, CDC42EP1, PLAC8L1, LY6G6C
